Gene list: intrinsic apoptotic signaling pathway by p53 class mediator (GO:0072332)
Species: Caenorhabditis elegans
Database: WormEnrichr library Coexpression Predicted GO Biological Process 2018
Set type: genes predicted for the term from their co-expression with genes already linked to it

Genes (98):
cyb-2.2, rcor-1, eri-1, aptf-3, F44B9.8, mcm-10, lrr-1, hpr-17, tftc-3, him-3, mex-6, pos-1, nrde-4, drsh-1, mre-11, edc-3, gld-3, got-2.1, npp-19, cfp-1, slx-1, nse-4, cas-2, marc-3, tsp-12,
rpa-1, cpna-3, tbg-1, pgap-1, plk-1, zif-1, ZK973.1, vps-39, htp-3, smg-4, aap-1, cpb-3, glp-1, fsn-1, pcn-1, zipt-2.4, tim-1, ima-2, erl-1, czw-1, usp-46, pash-1, fem-3, F52B5.2, F56D2.2,
npp-22, cdk-1, pgs-1, snpc-1.2, gon-14, usip-1, C17G10.1, pold-1, eri-5, efl-1, spd-5, cdc-7, ifet-1, mex-5, C27H6.9, bath-41, sut-6, ztf-8, drh-3, mans-4, puf-6, hira-1, bath-42, zhp-3, rpt-2,
sun-1, him-17, spn-4, ctf-4, inx-14, meg-1, air-1, wee-1.3, rad-51, F56F11.4, orc-5, hop-1, ari-1.4, meg-4, aos-1, coh-3, tbp-1, nasp-2, cyb-2.1, cdc-25.1, hsr-9, ima-1, spt-16
